# perinuclear endoplasmic reticulum membrane

Organism: Homo sapiens
Source: Gene Ontology annotations
Aspect: cellular component
Evidence codes: IDA direct assay; IEA electronic annotation

The membrane of the perinuclear endoplasmic reticulum, which is the portion of endoplasmic reticulum, the intracellular network of tubules and cisternae, that occurs near the nucleus.

Genes annotated directly (4):
- DGAT2 (diacylglycerol O-acyltransferase 2): located in, IDA PMID:27184406
- MOGAT2 (monoacylglycerol O-acyltransferase 2): located in, IDA PMID:27184406
- MOGAT3 (monoacylglycerol O-acyltransferase 3): located in, IDA PMID:27184406
- PIK3R1 (phosphoinositide-3-kinase regulatory subunit 1): located in, IEA

Identifier: GO:1990578
Synonyms: perinuclear ER membrane
Parent terms: is a organelle membrane; part of endoplasmic reticulum membrane; part of perinuclear endoplasmic reticulum
